Vitamin A Deficiency
Rattus norvegicus, Rat Genome Database disease ontology annotations

A nutritional condition produced by a deficiency of VITAMIN A in the diet, characterized by NIGHT BLINDNESS and other ocular manifestations such as dryness of the conjunctiva and later of the cornea (XEROPHTHALMIA). Vitamin A deficiency is a very common problem worldwide, particularly in developing countries as a consequence of famine or shortages of vitamin A-rich foods. In the United States it is found among the urban poor, the elderly, alcoholics, and patients with malabsorption. (From Cecil Textbook of Medicine, 19th ed, p1179)

Identifier: DOID:9008550
Synonyms: Vitamin A Deficiencies
Parent terms: is a Avitaminosis
Child terms with annotated genes: keratomalacia (1); Hypercarotenemia and Vitamin A Deficiency, Autosomal Dominant (1)
Evidence codes: IEP expression pattern; ISO sequence orthology

Genes annotated directly (12):
- Bmp4 (bone morphogenetic protein 4): ISO from CTD PMID:16120438
- Cyp26a1 (cytochrome P450, family 26, subfamily a, polypeptide 1): IEP PMID:22554462 | treatment, ISO PMID:25451926
- Cyp2c11 (cytochrome P450, subfamily 2, polypeptide 11): treatment, IEP PMID:11724755
- Cyp4a2 (cytochrome P450, family 4, subfamily a, polypeptide 2): treatment, IEP PMID:11724755
- Dgat1 (diacylglycerol O-acyltransferase 1): IEP PMID:17047345
- Hamp (hepcidin antimicrobial peptide): IEP PMID:19217259
- Ireb2 (iron responsive element binding protein 2): IEP PMID:22154532
- Lrat (lecithin retinol acyltransferase): ISO from CTD PMID:16174770
- Parp1 (poly (ADP-ribose) polymerase 1): ISO from CTD PMID:18676402
- Rbp4 (retinol binding protein 4): ISO from CTD PMID:16157297
- Tgm1 (transglutaminase 1): ISO from CTD PMID:16146918
- Vcam1 (vascular cell adhesion molecule 1): IEP PMID:21512820

Further genes annotated to more specific terms (1):
- Bco1 (beta-carotene oxygenase 1)
